GO term: sulfate:chloride antiporter activity
Species: Rattus norvegicus
Database: Gene Ontology annotations
Description: Enables the transfer of a solute or solutes from one side of a membrane to the other according to the reaction: chloride(in) + sulfate(out) = chloride(out) + sulfate(in).
Identifier: GO:0160044
Parent terms: is a solute:inorganic anion antiporter activity; is a secondary active sulfate transmembrane transporter activity; is a chloride transmembrane transporter activity
Aspect: molecular function
Evidence codes: IEA electronic annotation; ISO sequence orthology

Genes annotated directly (1):
- Slc26a8 (solute carrier family 26 member 8): enables, IEA; ISO
